Organism: Drosophila melanogaster
Source: Gene Ontology annotations
Aspect: biological process
Evidence codes: IMP mutant phenotype

Genes annotated directly (1):
- scra (scraps): involved in, IMP PMID:20237160

Further genes annotated to more specific terms (4):
- Pkn (Protein kinase N)
- cyst (cysts)
- Rok (Rho kinase)
- Rho1 (Rho1)

GO term: cytokinesis, division site positioning
The process in which a contractile ring is positioned in a specific location. This process is critical for both for both symmetric and asymmetric cell divisions.
Identifier: GO:0007105
Synonyms: cytokinesis, site selection; division plane positioning; site selection involved in cell cycle cytokinesis; site selection involved in cytokinesis
Parent terms: is a cytokinetic process
Child terms with annotated genes: mitotic cytokinesis, division site positioning (4)
